GO term: gamma-glutamyl carboxylase activity
Species: Sus scrofa
Database: Gene Ontology annotations
Description: Catalysis of the reaction: peptidyl-glutamate + reduced vitamin K + CO2 + O2 = peptidyl-gamma-carboxyglutamate + vitamin K epoxide.
Identifier: GO:0008488
Parent terms: is a carboxy-lyase activity
Aspect: molecular function
Evidence codes: IBA biological aspect of ancestor; IEA electronic annotation

Genes annotated directly (1):
- GGCX (gamma-glutamyl carboxylase): enables, IEA; IBA
